Goblet cell, Intestine, Invasive adenocarcinoma
Mus musculus, CellMarker 2.0

Cell Ontology: CL:0000160
Papers: Tumor-initiating stem cell shapes its microenvironment into an immunosuppressive barrier and pro-tumorigenic niche. Cell reports 2021 (PMID 34496236)
Tissue: Intestine
Condition: Invasive adenocarcinoma

Marker genes (1):
- Muc2 (mucin 2): experiment (PMID 34496236)
